Organism: Mus musculus
Source: Rat Genome Database disease ontology annotations (part 2 of 2)
Evidence codes: IAGP association of genotype and phenotype; IMP mutant phenotype; ISO sequence orthology

Genes annotated directly, continued:
- Plekhg2: ISO from ClinVar PMID:25741868
- Plk4: ISO from CTD PMID:25344692; ISO from ClinVar PMID:25741868
- Pmm2 (phosphomannomutase 2): ISO from ClinVar PMID:10386614
- Pnkp (polynucleotide kinase 3'- phosphatase): ISO from CTD PMID:20118933; ISO from ClinVar PMID:20118933
- Pnpla8: ISO from ClinVar PMID:25741868
- Poc1a (POC1 centriolar protein A): ISO from ClinVar PMID:25741868
- Pogz: ISO from ClinVar PMID:25533962
- Polg: ISO from ClinVar PMID:11555352
- Polr3a: ISO from ClinVar PMID:25741868
- Polr3b: ISO from ClinVar PMID:22036172
- Polr3h: ISO from ClinVar PMID:25741868
- Ppfibp1: ISO from ClinVar PMID:25741868
- Ppil1 (peptidylprolyl isomerase (cyclophilin)-like 1): IAGP from MouseDO
- Ppp2r1a: ISO from ClinVar PMID:25741868
- Ppp5c: ISO from ClinVar PMID:35361529
- Pqbp1: ISO from CTD PMID:14634649; ISO from ClinVar PMID:21267006
- Prdm12: ISO from ClinVar PMID:25741868
- Prkdc: ISO from ClinVar PMID:25741868
- Prmt7: ISO from ClinVar PMID:25741868
- Prmt9: ISO from ClinVar PMID:25741868
- Psat1 (phosphoserine aminotransferase 1): ISO from ClinVar PMID:25741868
- Psph: ISO from ClinVar PMID:14673469
- Ptch1: ISO from ClinVar PMID:25637381
- Ptdss1: ISO from ClinVar PMID:25741868
- Pten: ISO from ClinVar PMID:25741868
- Ptpn11: ISO from ClinVar PMID:11992261
- Puf60: ISO from ClinVar PMID:25741868
- Pura: ISO from ClinVar PMID:25741868
- Pus7: ISO from ClinVar PMID:25741868
- Pycr1: ISO from ClinVar PMID:19648921
- Pycr2: ISO from ClinVar PMID:25741868
- Qars1: ISO from ClinVar PMID:25741868
- Rab39b: ISO from ClinVar PMID:25741868
- Rab3gap2: ISO from ClinVar PMID:25741868
- Rabgap1: ISO from ClinVar PMID:25741868
- Rad21: ISO from ClinVar PMID:25741868
- Rad51 (RAD51 recombinase): ISO from ClinVar PMID:25741868
- Rad51c (RAD51 paralog C): ISO from ClinVar PMID:25741868
- Raf1: ISO from ClinVar PMID:25741868
- Rag1: ISO from ClinVar PMID:25741868
- Rbbp8: ISO from ClinVar PMID:25741868
- Rbm28: ISO from ClinVar PMID:25741868
- Rbp3: ISO from ClinVar PMID:25741868
- Rft1: ISO from ClinVar PMID:25741868
- Rfx7: ISO from ClinVar PMID:25741868
- Rlim: ISO from ClinVar PMID:25741868
- Rmnd1: ISO from ClinVar PMID:28492532
- Rmp64: ISO from ClinVar PMID:25741868
- Rnaseh2b: ISO from ClinVar PMID:16845400
- Rnaseh2c: ISO from ClinVar PMID:16845400
- Rnf43: ISO from ClinVar PMID:25741868
- Rogdi: ISO from ClinVar PMID:22424600
- Rpgrip1: ISO from ClinVar PMID:25741868
- Rps6ka3: ISO from ClinVar PMID:16199547
- Rreb1: ISO from ClinVar PMID:25741868
- Rsf1: ISO from ClinVar PMID:25741868
- Rttn: ISO from ClinVar PMID:22939636
- Runx1t1: ISO from ClinVar PMID:25741868
- Ryr1: ISO from ClinVar PMID:11575529
- Ryr3: ISO from ClinVar PMID:10664581
- Sall1: ISO from ClinVar PMID:25741868
- Samd9l: ISO from ClinVar PMID:25741868
- Sars2: ISO from ClinVar PMID:17576681
- Sart3: ISO from ClinVar PMID:37296101
- Satb2: ISO from ClinVar PMID:17377962
- Sbds: ISO from ClinVar PMID:12496757
- Sbf1 (SET binding factor 1): ISO from ClinVar PMID:25741868
- Scamp5 (secretory carrier membrane protein 5): ISO from ClinVar PMID:25741868
- Scarf2: ISO from ClinVar PMID:25741868
- Scn1a: ISO from ClinVar PMID:17347258
- Scn1b: ISO from ClinVar PMID:19710327
- Scn2a: ISO from ClinVar PMID:18414213
- Scn8a: ISO from ClinVar PMID:24888894
- Scn9a: ISO from ClinVar PMID:28492532
- Scrib: ISO from ClinVar PMID:25741868
- Sdha: ISO from ClinVar PMID:20484225
- Sdhd: ISO from ClinVar PMID:25741868
- Sec24c: ISO from ClinVar PMID:25741868
- Setbp1: ISO from ClinVar PMID:20436468
- Setd5: ISO from ClinVar PMID:25741868
- Sh3bp2: ISO from ClinVar PMID:28492532
- Shank2: ISO from ClinVar PMID:25741868
- Sin3a: ISO from ClinVar PMID:17576681; ISO from CTD PMID:27399968
- Slc12a2 (solute carrier family 12, member 2): ISO from ClinVar PMID:25741868
- Slc13a5: ISO from ClinVar PMID:25741868
- Slc16a2: ISO from ClinVar PMID:25741868
- Slc1a4: ISO from ClinVar PMID:25741868
- Slc25a19: ISO PMID:12185364
- Slc2a1: ISO from CTD PMID:10980529; ISO from ClinVar PMID:10980529
- Slc35a2: ISO from ClinVar PMID:25741868
- Slc4a10: ISO from ClinVar PMID:25741868
- Slc6a1: ISO from ClinVar PMID:25741868
- Slc6a8: ISO from ClinVar PMID:16199547
- Slx4: ISO from ClinVar PMID:25741868
- Smarca2: ISO from ClinVar PMID:22366787
- Smarca4 (SWI/SNF related, matrix associated, actin dependent regulator of chromatin, subfamily a, member 4): ISO from ClinVar PMID:25741868
- Smarca5: ISO from ClinVar PMID:25741868
- Smarcal1: ISO from ClinVar PMID:11799392
- Smarcb1: ISO from ClinVar PMID:25741868
- Smc1a: ISO from ClinVar PMID:17273969
- Smo: ISO from ClinVar PMID:25741868
- Smpd4: ISO from ClinVar PMID:25741868
- Snap29: ISO from ClinVar PMID:15968592
- Snw1: ISO from ClinVar PMID:25741868
- Son: ISO from ClinVar PMID:25741868
- Sox11: ISO from ClinVar PMID:25741868
- Sox5: ISO from ClinVar PMID:25741868
- Spock1 (sparc/osteonectin, cwcv and kazal-like domains proteoglycan 1): ISO from ClinVar PMID:25741868
- Sptan1: ISO from ClinVar PMID:25741868
- Sptbn1: ISO from ClinVar PMID:25741868
- Sptlc1: ISO from ClinVar PMID:25741868
- Srcap: ISO from ClinVar PMID:25741868
- Srd5a2: ISO from ClinVar PMID:1406794
- Srrt: ISO from ClinVar PMID:25741868
- Stambp: ISO from CTD PMID:23542699
- Stt3a: ISO from ClinVar PMID:25741868
- Stx7: ISO from ClinVar PMID:26395554
- Stxbp1: ISO from ClinVar PMID:19557857
- Sucla2: ISO from ClinVar PMID:25741868
- Suclg1: ISO from ClinVar PMID:20197121
- Surf1: ISO from ClinVar PMID:10443880
- Svbp (small vasohibin binding protein): ISO from ClinVar PMID:25741868
- Syp: ISO from ClinVar PMID:25741868
- Szt2 (SZT2 subunit of KICSTOR complex): ISO from ClinVar PMID:25741868
- Taf1: ISO from ClinVar PMID:25741868
- Taf8 (TATA-box binding protein associated factor 8): ISO from ClinVar PMID:25741868
- Tanc2 (tetratricopeptide repeat, ankyrin repeat and coiled-coil containing 2): ISO from ClinVar PMID:25741868
- Tango2: ISO from ClinVar PMID:25741868
- Tbc1d32: ISO from ClinVar PMID:25741868
- Tbcd: ISO from ClinVar PMID:25741868; ISO from CTD PMID:27666370
- Tbl2: ISO from ClinVar PMID:25741868
- Tbx2: ISO from ClinVar PMID:25741868
- Tcf20: ISO from ClinVar PMID:25741868
- Tcf4: ISO from ClinVar PMID:16199547; ISO from CTD PMID:18728071
- Tcof1: ISO from ClinVar PMID:25741868
- Tecpr2 (tectonin beta-propeller repeat containing 2): ISO from ClinVar PMID:25741868
- Telo2: ISO from ClinVar PMID:25741868
- Tert: ISO from ClinVar PMID:25741868
- Tfap2c: ISO from ClinVar PMID:25741868
- Thoc6 (THO complex 6): ISO from ClinVar PMID:18414213
- Tlk2: ISO from ClinVar PMID:25741868
- Tmem184b: ISO from ClinVar PMID:25741868
- Tmem208: ISO from ClinVar PMID:25741868
- Tmem67: ISO from ClinVar PMID:25741868
- Tmprss3: ISO from ClinVar PMID:25741868
- Tomm70a: ISO from ClinVar PMID:25741868
- Tonsl: ISO from ClinVar PMID:25741868
- Tpm2: ISO from ClinVar PMID:22832343
- Traip (TRAF-interacting protein): ISO from CTD PMID:26595769
- Trappc12: ISO from ClinVar PMID:25741868
- Trio: ISO from ClinVar PMID:25741868
- Trit1: ISO from ClinVar PMID:25741868
- Trmt10a: ISO from ClinVar PMID:25741868
- Trmu: ISO from ClinVar PMID:19732863
- Trpc5: ISO from ClinVar PMID:25741868
- Trpm3: ISO from ClinVar PMID:25741868
- Trpm4: ISO from ClinVar PMID:21887725
- Trps1: ISO from ClinVar PMID:25741868
- Trrap: ISO from ClinVar PMID:25741868
- Tsc2: ISO from ClinVar PMID:25741868
- Tsen2: ISO from CTD PMID:18711368
- Tsen34: ISO from CTD PMID:18711368
- Tsen54: ISO from CTD PMID:18711368; ISO from ClinVar PMID:20952379
- Ttbk1: ISO from ClinVar PMID:25741868
- Tti2: ISO from ClinVar PMID:25741868
- Ttn: ISO from ClinVar PMID:17576681
- Tuba1a: ISO from ClinVar PMID:18414213; ISO PMID:18728072
- Tuba1b: ISO from ClinVar PMID:25741868
- Tuba8: ISO from ClinVar PMID:25741868
- Tubb2a: ISO from ClinVar PMID:25741868
- Tubb2b: ISO from ClinVar PMID:18414213
- Tubb3: ISO from ClinVar PMID:18414213
- Tubb4a: ISO from ClinVar PMID:24785942
- Tubb5: IAGP from MouseDO; ISO from ClinVar PMID:25741868
- Tubg1: ISO from CTD PMID:23603762; ISO from ClinVar PMID:25741868
- Tubgcp5: ISO from ClinVar PMID:25741868
- Tubgcp6: ISO from ClinVar PMID:25741868
- Tusc3: ISO from ClinVar PMID:18452889
- Ube3b: ISO from ClinVar PMID:23687348
- Ubr1: ISO from ClinVar PMID:25741868
- Ubr5: ISO from ClinVar PMID:25741868
- Ugp2: ISO from ClinVar PMID:25741868
- Unc80: ISO from ClinVar PMID:25741868
- Unc93b1: ISO from ClinVar PMID:38780621
- Usp9x (ubiquitin specific peptidase 9, X chromosome): ISO from ClinVar PMID:25741868
- Vars1: ISO from ClinVar PMID:25741868
- Vars2: ISO from ClinVar PMID:25741868
- Vipas39: ISO from ClinVar PMID:20190753
- Vldlr: ISO from ClinVar PMID:25741868
- Vps13b (vacuolar protein sorting 13B): ISO from ClinVar PMID:15141358
- Vps33b: ISO from ClinVar PMID:25741868
- Wac: ISO from ClinVar PMID:25741868
- Wdfy3: ISO from ClinVar PMID:25741868
- Wdr37: ISO from ClinVar PMID:25741868
- Wdr44: ISO from ClinVar PMID:25741868
- Wdr62: IMP PMID:24875059; ISO from ClinVar PMID:16199547; ISO from CTD PMID:20890278
- Wdr81: ISO from ClinVar PMID:25741868
- Wwox: ISO from ClinVar PMID:25741868
- Xpo1: ISO from ClinVar PMID:25741868
- Xrcc4: ISO from ClinVar PMID:25741868
- Yars1: ISO from ClinVar PMID:25741868
- Zbtb18: ISO from ClinVar PMID:25741868
- Zc4h2: ISO from CTD PMID:26056227
- Zeb2: ISO from ClinVar PMID:19006215
- Zfp668: ISO from ClinVar; ISO from ClinVar PMID:34313816
- Zic2: ISO from ClinVar PMID:11285244
- Zmiz1: ISO from ClinVar PMID:25741868
- Zmym2: ISO from ClinVar PMID:25741868

Genes annotated directly: ISO from ClinVar (54):
- Aar2 (AAR2 splicing factor homolog)
- Abcc8 (ATP-binding cassette, sub-family C member 8)
- Abcc9 (ATP-binding cassette, sub-family C member 9)
- Aff3 (AF4/FMR2 family, member 3)
- Ahdc1 (AT hook, DNA binding motif, containing 1)
- Atp1a3 (ATPase, Na+/K+ transporting, alpha 3 polypeptide)
- Basp1 (brain abundant, membrane attached signal protein 1)
- Borcs5 (BLOC-1 related complex subunit 5)
- Ca8 (carbonic anhydrase 8)
- Cacna1c (calcium channel, voltage-dependent, L type, alpha 1C subunit)
- Cic (capicua transcriptional repressor)
- Col27a1 (collagen, type XXVII, alpha 1)
- Dhx9 (DExH-box helicase 9)
- Dock3 (dedicator of cyto-kinesis 3)
- Eif2s3x (eukaryotic translation initiation factor 2, subunit 3, structural gene X-linked)
- Eif5a (eukaryotic translation initiation factor 5A)
- Fbxl4 (F-box and leucine-rich repeat protein 4)
- Fhip2a (FHF complex subunit HOOK interacting protein 2A)
- Gfap (glial fibrillary acidic protein)
- Hivep2 (human immunodeficiency virus type I enhancer binding protein 2)
- Kars1 (lysyl-tRNA synthetase 1)
- Kcnk9 (potassium channel, subfamily K, member 9)
- Kctd7 (potassium channel tetramerisation domain containing 7)
- Kmt5b (lysine methyltransferase 5B)
- Kpna4 (karyopherin subunit alpha 4)
- Mast4 (microtubule associated serine/threonine kinase family member 4)
- Matn4 (matrilin 4)
- Mboat7 (membrane bound O-acyltransferase domain containing 7)
- Msto1 (misato 1, mitochondrial distribution and morphology regulator)
- mt-Co1 (cytochrome c oxidase I, mitochondrial)
- Myo15a (myosin XVA)
- Ophn1 (oligophrenin 1)
- Pdzd4 (PDZ domain containing 4)
- Phc1 (polyhomeotic 1)
- Plec (plectin)
- Porcn (porcupine O-acyltransferase)
- Ppfia3 (protein tyrosine phosphatase, receptor type, f polypeptide (PTPRF), interacting protein (liprin), alpha 3)
- Prps1 (phosphoribosyl pyrophosphate synthetase 1)
- Rpl10 (ribosomal protein L10)
- Sass6 (SAS-6 centriolar assembly protein)
- Slc30a9 (solute carrier family 30 (zinc transporter), member 9)
- Smarcc2 (SWI/SNF related BAF chromatin remodeling complex subunit C2)
- Sox6 (SRY (sex determining region Y)-box 6)
- Stag2 (STAG2 cohesin complex component)
- Supt5 (suppressor of Ty 5, DSIF elongation factor subunit)
- Tbce (tubulin-specific chaperone E)
- Tfe3 (transcription factor E3)
- Tmem17 (transmembrane protein 17)
- Traf7 (TNF receptor-associated factor 7)
- Tspan7 (tetraspanin 7)
- Tti1 (TELO2 interacting protein 1)
- Vapa (vesicle-associated membrane protein, associated protein A)
- Zfp292 (zinc finger protein 292)
- Zic1 (zinc finger protein of the cerebellum 1)

Shown not to apply (1):
- Mcph1 : no association, ISO PMID:19267414

Further genes annotated to more specific terms (138):
- Cog6 (component of oligomeric golgi complex 6)
- Lage3 (L antigen family, member 3)
- Trappc4 (trafficking protein particle complex 4)
- Dync1i2 (dynein cytoplasmic 1 intermediate chain 2)
- Osm (oncostatin M)
- Ino80 (INO80 complex subunit)
- Hmgb3 (high mobility group box 3)
- Dync2i1 (dynein 2 intermediate chain 1)
- Wdr73 (WD repeat domain 73)
- Atp1a2 (ATPase, Na+/K+ transporting, alpha 2 polypeptide)
- Ctla4 (cytotoxic T-lymphocyte-associated protein 4)
- Spop (speckle-type BTB/POZ protein)
- Ppp1r15b (protein phosphatase 1, regulatory subunit 15B)
- Pot1a (protection of telomeres 1A)
- Pomt1 (protein-O-mannosyltransferase 1)
- Vps50 (VPS50 EARP/GARPII complex subunit)
- Exoc8 (exocyst complex component 8)
- Copb1 (coatomer protein complex, subunit beta 1)
- Gtf3c3 (general transcription factor IIIC, polypeptide 3)
- Top3a (topoisomerase (DNA) III alpha)
- Pdcd6ip (programmed cell death 6 interacting protein)
- Ncaph (non-SMC condensin I complex, subunit H)
- Dkc1 (dyskeratosis congenita 1, dyskerin)
- Tbc1d20 (TBC1 domain family, member 20)
- Cenpt (centromere protein T)
- Cep152 (centrosomal protein 152)
- Med17 (mediator complex subunit 17)
- Cpsf3 (cleavage and polyadenylation specificity factor 3)
- Prune1 (prune exopolyphosphatase)
- Nde1 (nudE neurodevelopment protein 1)
- Nup37 (nucleoporin 37)
- mt-Tl1 (tRNA leucine 1, mitochondrial)
- Cenpe (centromere protein E)
- Ptpmt1 (protein tyrosine phosphatase, mitochondrial 1)
- Rab11a (RAB11A, member RAS oncogene family)
- Taf13 (TATA-box binding protein associated factor 13)
- Col4a2 (collagen, type IV, alpha 2)
- Mthfs (5, 10-methenyltetrahydrofolate synthetase)
- Cdh4 (cadherin 4)
- Wdr4 (WD repeat domain 4)
- Tubgcp2 (tubulin, gamma complex component 2)
- Ccdc32 (coiled-coil domain containing 32)
- Rab3gap1 (RAB3 GTPase activating protein subunit 1)
- Lig1 (ligase I, DNA, ATP-dependent)
- Rrp7a (ribosomal RNA processing 7 homolog A)
- Dtymk (deoxythymidylate kinase)
- Ocln (occludin)
- Rab18 (RAB18, member RAS oncogene family)
- Cdk4 (cyclin dependent kinase 4)
- Trappc9 (trafficking protein particle complex 9)
- Notch1 (notch 1)
- Nsmce2 (NSE2/MMS21 homolog, SMC5-SMC6 complex SUMO ligase)
- Tnrc6b (trinucleotide repeat containing 6b)
- Zfp592 (zinc finger protein 592)
- Trip13 (thyroid hormone receptor interactor 13)
- Chka (choline kinase alpha)
- Tmx2 (thioredoxin-related transmembrane protein 2)
- Esco2 (establishment of sister chromatid cohesion N-acetyltransferase 2)
- Arnt2 (aryl hydrocarbon receptor nuclear translocator 2)
- Ncapd3 (non-SMC condensin II complex, subunit D3)
- Phgdh (3-phosphoglycerate dehydrogenase)
- Rtel1 (regulator of telomere elongation helicase 1)
- Lrrc8c (leucine rich repeat containing 8 family, member C)
- Cdk6 (cyclin dependent kinase 6)
- Myh11 (myosin, heavy polypeptide 11, smooth muscle)
- Smarce1 (SWI/SNF related BAF chromatin remodeling complex subunit E1)
- Sh3bp4 (SH3-domain binding protein 4)
- Las1l (LAS1-like (S. cerevisiae))
- Dnah2 (dynein, axonemal, heavy chain 2)
- Trappc14 (trafficking protein particle complex 14)
- Bub1 (BUB1, mitotic checkpoint serine/threonine kinase)
- Spag1 (sperm associated antigen 1)
- Wls (wntless WNT ligand secretion mediator)
- Nsdhl (NAD(P) dependent steroid dehydrogenase-like)
- Trp53rka (transformation related protein 53 regulating kinase A)
- Gnb2 (guanine nucleotide binding protein (G protein), beta 2)
- Myh7 (myosin, heavy polypeptide 7, cardiac muscle, beta)
- Asns (asparagine synthetase)
- Gon7 (GON7 subunit of KEOPS complex)
- Smc5 (structural maintenance of chromosomes 5)
- Rad50 (RAD50 double strand break repair protein)
- Reln (reelin)
- Mad1l1 (MAD1 mitotic arrest deficient 1-like 1)
- Meis2 (Meis homeobox 2)
- Ckap2l (cytoskeleton associated protein 2-like)
- Manf (mesencephalic astrocyte-derived neurotrophic factor)
- Slc26a2 (solute carrier family 26 (sulfate transporter), member 2)
- Nkx2-5 (NK2 homeobox 5)
- Cript (cysteine-rich PDZ-binding protein)
- Tprkb (Tp53rk binding protein)
- Cars1 (cysteinyl-tRNA synthetase 1)
- Ryr2 (ryanodine receptor 2, cardiac)
- Ier3ip1 (immediate early response 3 interacting protein 1)
- Pcdh12 (protocadherin 12)
- Yrdc (yrdC domain containing (E.coli))
- Yipf5 (Yip1 domain family, member 5)
- Flnb (filamin, beta)
- Cep57 (centrosomal protein 57)
- Trp63 (transformation related protein 63)
- Adgrv1 (adhesion G protein-coupled receptor V1)
- Gemin4 (gem nuclear organelle associated protein 4)
- Sars1 (seryl-tRNA synthetase 1)
- Cenatac (centrosomal AT-AC splicing factor)
- Ung (uracil DNA glycosylase)
- Rnf13 (ring finger protein 13)
- Gon4l (gon-4 like)
- Dll1 (delta like canonical Notch ligand 1)
- Tubgcp4 (tubulin, gamma complex component 4)
- Stil (Scl/Tal1 interrupting locus)
- Grcc10 (gene rich cluster, C10 gene)
- Igf2bp3 (insulin-like growth factor 2 mRNA binding protein 3)
- Dohh (deoxyhypusine hydroxylase/monooxygenase)
- Slf2 (SMC5-SMC6 complex localization factor 2)
- Msmo1 (methylsterol monoxygenase 1)
- Cep135 (centrosomal protein 135)
- Ncapd2 (non-SMC condensin I complex, subunit D2)
- Zfp335 (zinc finger protein 335)
- Coasy (Coenzyme A synthase)
- Tmem167 (transmembrane protein 167)
- Smc3 (structural maintenance of chromosomes 3)
- Farsb (phenylalanyl-tRNA synthetase, beta subunit)
- Nup133 (nucleoporin 133)
- Zfp407 (zinc finger protein 407)
- Cox7b (cytochrome c oxidase subunit 7B)
- Katnb1 (katanin p80 (WD40-containing) subunit B 1)
- Pik3ca (phosphatidylinositol-4,5-bisphosphate 3-kinase catalytic subunit alpha)
- Dars1 (aspartyl-tRNA synthetase 1)
- Ctu2 (cytosolic thiouridylase subunit 2)
- Col4a4 (collagen, type IV, alpha 4)
- Nans (N-acetylneuraminic acid synthase (sialic acid synthase))
- Med25 (mediator complex subunit 25)
- Kcna4 (potassium voltage-gated channel, shaker-related subfamily, member 4)
- Psmb1 (proteasome (prosome, macropain) subunit, beta type 1)
- Dclre1b (DNA cross-link repair 1B)
- Actl6a (actin-like 6A)
- Wars1 (tryptophanyl-tRNA synthetase1)
- Slc9a6 (solute carrier family 9 (sodium/hydrogen exchanger), member 6)
- Dcps (decapping enzyme, scavenger)

Disease: microcephaly
A congenital nervous system abnormality that is characterized by a significantly smaller than normal head in infants.
Identifier: DOID:10907
Synonyms: Congenital microcephaly; Microcephalies; microcephalus; microencephaly; Severe Congenital Microcephalies; Severe Congenital Microcephaly
Parent terms: is a congenital nervous system abnormality; is a Malformations of Cortical Development, Group I; is a Craniofacial Abnormalities
Child terms with annotated genes: pseudo-TORCH syndrome 1 (1); PHGDH deficiency (1); PSAT deficiency (1); neurodevelopmental disorder with microcephaly, absent speech, and hypotonia (1); Warburg micro syndrome (4); porencephaly (3); microcephaly with or without chorioretinopathy, lymphedema, or mental retardation (1); Feingold syndrome (1); Mowat-Wilson syndrome (2); MEHMO syndrome (1); syndromic X-linked intellectual disability Najm type (1); Christianson syndrome (9); severe combined immunodeficiency 124 (1); Seckel syndrome 1 (3); Seckel syndrome 4 (1); Seckel syndrome 2 (2); Arboleda-Tham syndrome (3); primary microcephaly (90); Zaki syndrome (1); spastic tetraplegia, thin corpus callosum, and progressive microcephaly (1); neurodevelopmental disorder with microcephaly, ataxia, and seizures (1); Li-Takada-Miyake syndrome (1); neurodevelopmental disorder with ataxia and brain abnormalities (1); neurodevelopmental disorder with dysmorphic facies, brain anomalies, and seizures (1); microcephaly, epilepsy, and diabetes syndrome (3); neurodevelopmental disorder with microcephaly, cortical malformations, and spasticity (1); Neu-Laxova syndrome 1 (2); mandibulofacial dysostosis, Guion-Almeida type (1); microcephaly, seizures, and developmental delay (2); spondyloepimetaphyseal dysplasia, Genevieve-type (1); mosaic variegated aneuploidy syndrome (7); Galloway-Mowat syndrome (12); microcephaly, growth deficiency, seizures, and brain malformations (1); neurodevelopmental disorder with microcephaly, cataracts, and renal abnormalities (1); intellectual developmental disorder with abnormal behavior, microcephaly, and short stature (1); complex cortical dysplasia with other brain malformations 15 (1); microcephaly-micromelia syndrome (1); Stromme syndrome (1); infantile cerebral and cerebellar atrophy with postnatal progressive microcephaly (1); Kaufman oculocerebrofacial syndrome (1); Cohen syndrome (2); cleft palate, cardiac defects, and intellectual disability (1); syndromic microphthalmia 13 (1); linear skin defects with multiple congenital anomalies 2 (1); CK syndrome (1); Filippi syndrome (1); lissencephaly 3 (4); lissencephaly 4 (2); lissencephaly 6 (1); NEURODEGENERATION, CHILDHOOD-ONSET, WITH PROGRESSIVE MICROCEPHALY (1); NEURODEVELOPMENTAL DISORDER WITH MICROCEPHALY, SEIZURES, AND NEONATAL CHOLESTASIS (1); Neurodevelopmental Disorder with Microcephaly, Epilepsy, and Hypomyelination (1); Raine Syndrome (1); Tsukahara Syndrome (1); neurodevelopmental disorder with microcephaly, arthrogryposis, and structural brain anomalies (6); Nabais Sa-de Vries Syndrome, Type 1 (1); Hoyeraal-Hreidarsson Syndrome (5); FETAL AKINESIA, RESPIRATORY INSUFFICIENCY, MICROCEPHALY, POLYMICROGYRIA, AND DYSMORPHIC FACIES (1); Wiedemann-Steiner syndrome (5); Asparagine Synthetase Deficiency (2)
